Disease: choroid disease
Species: Homo sapiens
Database: Alliance of Genome Resources disease annotations
Description: An uveal disease that is located in the choroid.
Identifier: DOID:1417
Synonyms: choroidal disease; choroid diseases
Parent terms: is a uveal disease
Child terms with annotated genes: autosomal dominant vitreoretinochoroidopathy (1); choroiditis (7); gyrate atrophy (1); Microcephaly and Chorioretinopathy (3); choroidal sclerosis (2); Choroideremia (2)
Evidence codes: IAGP association of genotype and phenotype; IDA direct assay; IEA electronic annotation; IEP expression pattern; IMP mutant phenotype

Associated genes (32):
- ADIPOQ (adiponectin, C1Q and collagen domain containing): marker via orthology, IEA based on Adipoq (Rno)
- AOC3 (amine oxidase copper containing 3): implicated via orthology, IEA based on Aoc3 (Rno)
- C2 (complement C2): implicated, IAGP PMID:22232432
- CCR3 (C-C motif chemokine receptor 3): marker, IEP PMID:19525930
- CFB (complement factor B): implicated, IAGP PMID:22232432
- CFH (complement factor H): implicated, IAGP PMID:22536038; IAGP PMID:22678500; IDA PMID:23258212; 1 more
- CRP (C-reactive protein): marker, IEP PMID:17400294
- DLL4 (delta like canonical Notch ligand 4): marker via orthology, IEA based on Dll4 (Rno)
- ELN (elastin): implicated, IAGP PMID:18326737
- FGF2 (fibroblast growth factor 2): marker via orthology, IEA based on Fgf2 (Rno)
- FLT1 (fms related receptor tyrosine kinase 1): implicated, IDA PMID:10849558 | implicated via orthology, IEA based on Flt1 (Rno)
- GLI1 (GLI family zinc finger 1): marker via orthology, IEA based on Gli1 (Rno)
- HGF (hepatocyte growth factor): marker via orthology, IEA based on Hgf (Rno)
- HIF1A (hypoxia inducible factor 1 subunit alpha): marker via orthology, IEA based on Hif1a (Rno)
- HLA-B (major histocompatibility complex, class I, B): implicated, IAGP PMID:19728932
- HTRA1 (HtrA serine peptidase 1): implicated, IAGP PMID:23326481; IAGP PMID:18682806; IMP PMID:21844367
- ICAM1 (intercellular adhesion molecule 1): marker via orthology, IEA based on Icam1 (Rno)
- IL10 (interleukin 10): implicated, IAGP PMID:21357402
- IL2 (interleukin 2): marker, IEP PMID:19262441
- ITGAV (integrin subunit alpha V): implicated via orthology, IEA based on Itgav (Rno)
- KDR (kinase insert domain receptor): implicated, IDA PMID:18436847 | implicated via orthology, IEA based on Kdr (Rno)
- LEP (leptin): marker via orthology, IEA based on Lep (Rno)
- MMP13 (matrix metallopeptidase 13): marker, IEP PMID:20700625
- MMP2 (matrix metallopeptidase 2): marker, IEP PMID:23559867 | implicated via orthology, IEA based on Mmp2 (Rno)
- MMP9 (matrix metallopeptidase 9): marker, IEP PMID:17304258; IEP PMID:23559867 | implicated via orthology, IEA based on Mmp9 (Rno)
- PTCH1 (patched 1): marker via orthology, IEA based on Ptch1 (Rno)
- SCO2 (synthesis of cytochrome C oxidase 2): marker via orthology, IEA based on Tymp (Rno)
- SERPINE1 (serpin family E member 1): implicated, IMP PMID:11292663 | implicated via orthology, IEA based on Serpine1 (Rno)
- SERPINF1 (serpin family F member 1): marker via orthology, IEA based on Serpinf1 (Rno) | marker, IEP PMID:16490490 | implicated, IMP PMID:11424092; IMP PMID:12037010; IMP PMID:19778186; 1 more
- SMO (smoothened, frizzled class receptor): implicated via orthology, IEA based on Smo (Rno)
- TYMP (thymidine phosphorylase): marker via orthology, IEA based on Tymp (Rno)
- VEGFA (vascular endothelial growth factor A): marker via orthology, IEA based on Vegfa (Rno) | implicated, IDA PMID:20237252; IAGP PMID:22307775

Shown not to apply (3):
- ELN : not implicated, IAGP PMID:21391811
- HTRA1 : not implicated, IAGP PMID:19680273
- CFH : not implicated, IAGP PMID:18515590

Further genes annotated to more specific terms (12):
CHML, CXCL8, PRPH2, CHM, TUBGCP4, TUBGCP6, COL2A1, BEST1, OAT, IL6, GUCY2D, PLK4
